Gene set: negative regulation of necroptotic process
Species: Homo sapiens
Database: Harmonizome dataset GO Biological Process Annotations 2025
Description: Any process that decreases the rate, frequency or extent of a necroptotic process, a necrotic cell death process that results from the activation of endogenous cellular processes, such as signaling involving death domain receptors or Toll-like receptors. (Gene Ontology, GO_0060546)
Link: http://amigo.geneontology.org/amigo/term/GO:0060546
Set type: biological process
Association: gene-biological process associations from curated gene annotations
Measurement: association by literature curation

Genes (10):
- ADPRS (ADP-ribosylserine hydrolase)
- ARHGEF2 (Rho/Rac guanine nucleotide exchange factor 2)
- BIRC2 (baculoviral IAP repeat containing 2)
- BIRC3 (baculoviral IAP repeat containing 3)
- CASP8 (caspase 8)
- FZD9 (frizzled class receptor 9)
- PELI1 (pellino E3 ubiquitin protein ligase 1)
- RIPK1 (receptor interacting serine/threonine kinase 1)
- SLC25A4 (solute carrier family 25 member 4)
- YBX3 (Y-box binding protein 3)
